# UDP-galactose biosynthetic process

Organism: Drosophila melanogaster
Source: Gene Ontology annotations
Aspect: biological process
Evidence codes: IMP mutant phenotype

The chemical reactions and pathways resulting in the formation of UDP-D-galactose, a substance composed of D-galactose in glycosidic linkage with guanosine diphosphate.

Genes annotated directly (3):
- Gale (UDP-galactose 4'-epimerase): involved in, IMP PMID:20519568; IMP PMID:22654673
- Galk (Galactokinase): involved in, IMP PMID:27562100
- Galt (Galactose-1-phosphate uridylyltransferase): involved in, IMP PMID:27562100

Identifier: GO:0052574
Synonyms: UDP-alpha-D-galactose biosynthesis; UDP-D-galactopyranose biosynthesis; UDP-D-galactopyranose biosynthetic process; UDP-D-galactose biosynthesis; UDP-D-galactose biosynthetic process; UDP-galactose biosynthesis
Parent terms: is a nucleotide-sugar biosynthetic process; is a UDP-D-galactose metabolic process
